Organism: Mus musculus
Source: miEAA, GO Annotations indirect mature

microRNAs (1):
mmu-miR-223-3p

microRNA set: inositol monophosphate 4-phosphatase activity (GO:0052833)
